# PLA2G2F

Organism: Homo sapiens
Source: miEAA, miRTarBase mature

microRNAs (16):
hsa-miR-6876-5p, hsa-miR-6891-5p, hsa-miR-4428, hsa-miR-570-5p, hsa-miR-4476, hsa-miR-3173-3p, hsa-miR-7112-5p, hsa-miR-766-5p, hsa-miR-548ba, hsa-miR-6721-5p, hsa-miR-18b-5p, hsa-miR-548ai, hsa-miR-4736, hsa-miR-4735-3p, hsa-miR-548ag, hsa-miR-18a-5p
